# Periventricular nodular heterotopia

Organism: Homo sapiens
Source: Human Phenotype Ontology gene annotations

Nodules of heterotopia along the ventricular walls. There can be a single nodule or a large number of nodules, they can exist on either or both sides of the brain at any point along the higher ventricle margins, they can be small or large, single or multiple.

Genes with this phenotype in their diseases (19):
- MAP1B (microtubule associated protein 1B): periventricular nodular heterotopia 9 (OMIM:618918, 13/20)
- ARFGEF2 (ARF guanine nucleotide exchange factor 2): periventricular heterotopia with microcephaly, autosomal recessive (OMIM:608097)
- CPLANE1 (ciliogenesis and planar polarity effector complex subunit 1): orofaciodigital syndrome type 6 (OMIM:277170, 1/12)
- VPS35L (VPS35 endosomal protein sorting factor like): Ritscher-Schinzel syndrome 3 (OMIM:619135, 1/1)
- ARF1 (ARF GTPase 1): periventricular nodular heterotopia 8 (OMIM:618185, 2/3)
- ZMIZ1 (zinc finger MIZ-type containing 1): neurodevelopmental disorder with dysmorphic facies and distal skeletal anomalies (OMIM:618659)
- RNU4-2 (RNA, U4 small nuclear 2): neurodevelopmental disorder with hypotonia, brain anomalies, distinctive facies, and absent language (OMIM:620851, 1/45)
- FAT4 (FAT atypical cadherin 4): van Maldergem syndrome 2 (OMIM:615546, 3/5)
- MSL2 (MSL complex subunit 2): Karayol-Borroto-Haghshenas neurodevelopmental syndrome (OMIM:620985, 1/3)
- ZSWIM6 (zinc finger SWIM-type containing 6): acromelic frontonasal dysostosis (OMIM:603671, 1/4)
- FLNA (filamin A): FLNA-related X-linked myxomatous valvular dysplasia (ORPHA:555877, very rare)
- DCHS1 (dachsous cadherin-related 1): van Maldergem syndrome 1 (OMIM:601390, 4/4)
- ADGRL1 (adhesion G protein-coupled receptor L1): developmental delay, behavioral abnormalities, and neuropsychiatric disorders (OMIM:620065, 1/5)
- INTS8 (integrator complex subunit 8): neurodevelopmental disorder with cerebellar hypoplasia and spasticity (OMIM:618572, 3/3)
- SNAPIN (SNAP associated protein): neurodevelopmental disorder with structural brain abnormalities and craniofacial abnormalities (OMIM:621393, 1/1)
- ERMARD (ER membrane associated RNA degradation): periventricular nodular heterotopia 6 (OMIM:615544, 1/1)
- PRORP (protein only RNase P catalytic subunit): combined oxidative phosphorylation deficiency 54 (OMIM:619737, 1/8)
- NEDD4L (NEDD4 like E3 ubiquitin protein ligase): periventricular nodular heterotopia 7 (OMIM:617201, 7/7)
- ZNF292 (zinc finger protein 292): intellectual developmental disorder, autosomal dominant 64 (OMIM:619188, 1/12)

Identifier: HP:0032388
Parent terms: is a Periventricular heterotopia
